# cyst cell of testis

Organism: Drosophila melanogaster
Source: FlyBase phenotype annotations (phenotypic class, or the anatomical structure affected)

One of a pair of somatic cells that envelope each cyst of developing male germline cells.

Genes whose perturbation gives this phenotype (17):
- ord (orientation disruptor): ord<1> (male) PMID:6821250
- Pten (Phosphatase and tensin homolog): Pten<dj189> (somatic clone) PMID:34898607
- chic (chickadee): chic<37> PMID:8756289
- fru (fruitless): fru<ΔB> (germline clone) PMID:33788836
- Strip (Striatin interacting protein): Strip<jam> (third instar larval stage) PMID:31164352
- rux (roughex): rux<9> PMID:8020092; rux<+t6.0> PMID:8020092
- Sxl (Sex lethal): Sxl<f4> (increased number) PMID:16198292
- drpr (draper): drpr<Δ5> PMID:35714186
- Nemp (Nuclear envelope integral membrane protein): Nemp<RR1> (larval stage) PMID:32923640
- CycB (Cyclin B): CycB<2g>
- bmm (brummer): bmm<1> PMID:31961851
- Nup154 (Nucleoporin 154kD): Nup154<tlp2> PMID:9732281; Nup154<tlp1> PMID:9732281
- gig (gigas): gig<192> (somatic clone) PMID:34898607
- His2Av (Histone H2A variant): His2Av<810> (somatic clone) PMID:24244183
- Cdk1 (Cyclin-dependent kinase 1): Cdk1<AF.hs> PMID:16107480
- Tsc1 (Tsc1): Tsc1<29> (somatic clone) PMID:34898607; Tsc1<Q87X> (somatic clone) PMID:34898607
- dia (diaphanous): dia<1> PMID:8756289

Identifier: FBbt:00004931
Parent terms: is a somatic cell of testis; part of male germline cyst
